Organism: Homo sapiens
Source: DSigDB
Evidence: text mining of abstracts

Genes named with it (2):
- KSR1 (kinase suppressor of ras 1): PMID 22515540, 21537092, 21780667, 22524114, 24964882, 24858614
- ATP4A (ATPase H+/K+ transporting subunit alpha): PMID 21600165, 24732197, 23778309, 23661891, 23072648, 20353303

Compound: furazolidone
